Organism: Mus musculus
Source: TFLink, small-scale evidence

Targets (2):
- Esr1 (estrogen receptor 1 (alpha)): inferred by curator [TRRUST]; PMID 12093804, 29087512
- Gata1 (GATA binding protein 1): inferred by curator [TRRUST]; PMID 17974920, 29087512

Transcription factor: Nr2c1 (nuclear receptor subfamily 2, group C, member 1)
